Disease: ovarian dysgenesis 7
Species: Rattus norvegicus
Database: Rat Genome Database disease ontology annotations
Description: A 46 XX gonadal dysgenesis that has material basis in homozygous mutation in the MRPS22 gene on chromosome 3q23.
Identifier: DOID:0080499
Synonyms: ODG7
Parent terms: is a autosomal recessive disease; is a 46 XX gonadal dysgenesis
Evidence codes: ISO sequence orthology

Genes annotated directly (1):
- Mrps22 (mitochondrial ribosomal protein S22): ISO from OMIM; ISO from ClinVar PMID:17873122
